proct
Caenorhabditis elegans, WormBase anatomy annotations

Male proctodeum, union of intestine and vas deferens, contains copulatory spicules

Identifier: WBbt:0004811
Parent terms: is a proctodeal cell

Genes expressed here (3):
- cog-1 (Homeobox domain-containing protein): WBPaper00005610
- lin-11 (Protein lin-11): WBPaper00005954
- lin-29 (C2H2-type domain-containing protein;Zinc finger transcription factor lin-29): WBPaper00003403
